Disease: X-linked intellectual developmental disorder 108
Species: Rattus norvegicus
Database: Rat Genome Database disease ontology annotations
Description: A syndromic X-linked intellectual disability characterized by global developmental delay, delayed walking, and poor speech acquisition that has material basis in hemizygous mutation in the SLC9A7 gene on chromosome Xp11.3.
Identifier: DOID:0111844
Synonyms: MRX108; XLID108; X-linked mental retardation 108
Parent terms: is a syndromic X-linked intellectual disability; is a X-linked recessive disease
Evidence codes: ISO sequence orthology

Genes annotated directly (2):
- Iqsec2 (IQ motif and Sec7 domain ArfGEF 2): ISO from ClinVar PMID:25741868
- Slc9a7 (solute carrier family 9 member A7): ISO from OMIM; ISO from ClinVar PMID:25741868
